Relations of Homo sapiens TUBG1 in MSigDB transcription factor motif sets, through Pathway Commons

TUBG1 has its expression controlled by AHR; FOXO4; NRF1.